Organism: Homo sapiens
Source: miEAA, GO Annotations indirect mature

microRNAs (157):
hsa-miR-361-5p, hsa-miR-6883-5p, hsa-miR-7111-3p, hsa-miR-8485, hsa-miR-4264, hsa-miR-935, hsa-miR-548av-3p, hsa-miR-6863, hsa-miR-3680-3p, hsa-miR-4529-5p, hsa-miR-149-3p, hsa-miR-548e-3p, hsa-miR-6847-3p, hsa-miR-324-5p, hsa-miR-451a, hsa-miR-548ar-3p, hsa-miR-411-5p, hsa-miR-124-3p, hsa-miR-507, hsa-miR-548ay-5p, hsa-miR-362-3p, hsa-miR-548p, hsa-miR-1255b-5p, hsa-miR-4418, hsa-miR-548w,
hsa-miR-4271, hsa-miR-548f-3p, hsa-miR-548aq-5p, hsa-miR-450b-5p, hsa-miR-19b-3p, hsa-miR-548am-3p, hsa-miR-559, hsa-miR-5003-3p, hsa-miR-92a-2-5p, hsa-miR-548az-3p, hsa-miR-3689a-3p, hsa-miR-17-3p, hsa-miR-4470, hsa-miR-6881-3p, hsa-miR-24-3p, hsa-miR-548am-5p, hsa-miR-6770-5p, hsa-miR-4797-3p, hsa-miR-5689, hsa-miR-7977, hsa-miR-3141, hsa-miR-6766-5p, hsa-miR-27b-3p, hsa-miR-3176, hsa-miR-26b-5p,
hsa-miR-30b-3p, hsa-miR-4667-3p, hsa-miR-548j-3p, hsa-miR-3190-5p, hsa-miR-335-5p, hsa-miR-7106-5p, hsa-miR-4325, hsa-miR-1238-3p, hsa-miR-6514-3p, hsa-miR-4284, hsa-miR-548ap-5p, hsa-miR-3154, hsa-miR-548aq-3p, hsa-miR-192-5p, hsa-miR-92a-3p, hsa-miR-3922-3p, hsa-miR-6778-5p, hsa-miR-215-5p, hsa-miR-548ar-5p, hsa-miR-329-3p, hsa-miR-651-5p, hsa-let-7f-5p, hsa-miR-3928-3p, hsa-miR-628-3p, hsa-miR-548x-3p,
hsa-miR-4644, hsa-miR-548s, hsa-miR-4701-5p, hsa-miR-185-5p, hsa-miR-4725-3p, hsa-miR-1273h-5p, hsa-miR-548h-5p, hsa-miR-509-3-5p, hsa-miR-4453, hsa-miR-548o-3p, hsa-miR-548u, hsa-miR-548ad-5p, hsa-miR-1255a, hsa-miR-6083, hsa-miR-1279, hsa-miR-548as-5p, hsa-miR-509-5p, hsa-miR-6865-3p, hsa-miR-4306, hsa-miR-7161-5p, hsa-miR-548bb-5p, hsa-miR-214-5p, hsa-miR-548b-5p, hsa-miR-4728-5p, hsa-miR-1265,
hsa-miR-7-5p, hsa-miR-548o-5p, hsa-miR-2392, hsa-miR-588, hsa-miR-5197-5p, hsa-miR-548ae-5p, hsa-miR-1233-5p, hsa-miR-190a-3p, hsa-miR-3689b-3p, hsa-miR-32-3p, hsa-miR-548ab, hsa-miR-3915, hsa-miR-548au-3p, hsa-miR-8064, hsa-miR-6780a-5p, hsa-miR-548i, hsa-miR-3689c, hsa-miR-548a-5p, hsa-miR-548d-5p, hsa-miR-483-5p, hsa-miR-6785-5p, hsa-miR-193b-3p, hsa-miR-7705, hsa-miR-1251-5p, hsa-miR-125a-3p,
hsa-miR-6811-3p, hsa-miR-98-5p, hsa-miR-548ae-3p, hsa-miR-6780b-5p, hsa-miR-208a-5p, hsa-miR-4538, hsa-miR-6756-5p, hsa-miR-142-3p, hsa-miR-6779-5p, hsa-miR-7703, hsa-miR-548aj-3p, hsa-miR-548y, hsa-miR-3187-3p, hsa-miR-548c-5p, hsa-miR-3065-3p, hsa-miR-4428, hsa-miR-548j-5p, hsa-miR-325, hsa-miR-2110, hsa-miR-548au-5p, hsa-miR-548a-3p, hsa-miR-557, hsa-miR-16-1-3p, hsa-miR-6799-5p, hsa-miR-5193,
hsa-miR-4435, hsa-miR-548ak, hsa-miR-491-5p, hsa-miR-208b-5p, hsa-miR-6780a-3p, hsa-miR-218-5p, hsa-miR-548ah-3p

microRNA set: coreceptor activity involved in Wnt signaling pathway, planar cell polarity pathway (GO:1904929)
